diacylglycerol diphosphate phosphatase activity
Saccharomyces cerevisiae S288C, Gene Ontology annotations

Catalysis of the reaction: a 1,2-diacyl-sn-glycerol 3-diphosphate + H2O = a 1,2-diacyl-sn-glycerol 3-phosphate + phosphate.

Identifier: GO:0000810
Synonyms: DGPP phosphatase activity; DGPP phosphohydrolase activity; diacylglycerol pyrophosphate phosphatase activity
Parent terms: is a pyrophosphatase activity
Aspect: molecular function
Evidence codes: EXP inferred from experiment; IDA direct assay; IEA electronic annotation; IMP mutant phenotype

Genes annotated directly (2):
- DPP1 (bifunctional diacylglycerol diphosphate phosphatase/phosphatidate phosphatase): enables, EXP PMID:10329682; IDA PMID:8567632; EXP PMID:8940025; IMP PMID:9452443; 1 more
- LPP1 (phosphatidate phosphatase LPP1): enables, EXP PMID:10685032; EXP PMID:9603941; IEA
